microRNA set: neuroblast migration (GO:0097402)
Species: Homo sapiens
Database: miEAA, GO Annotations indirect mature

microRNAs (56):
hsa-miR-10a-3p hsa-miR-1275 hsa-miR-1296-3p hsa-miR-1321 hsa-miR-2276-5p hsa-miR-302c-5p hsa-miR-339-5p hsa-miR-3679-3p hsa-miR-3925-3p hsa-miR-4271 hsa-miR-4428 hsa-miR-4433a-3p hsa-miR-4433b-3p hsa-miR-4446-5p hsa-miR-4447 hsa-miR-4472 hsa-miR-4481 hsa-miR-4510 hsa-miR-4525 hsa-miR-4533 hsa-miR-4665-5p hsa-miR-4723-5p hsa-miR-4725-3p hsa-miR-4739 hsa-miR-4745-5p
hsa-miR-4747-5p hsa-miR-4756-5p hsa-miR-4779 hsa-miR-495-3p hsa-miR-5010-5p hsa-miR-5196-5p hsa-miR-552-5p hsa-miR-5584-3p hsa-miR-5688 hsa-miR-5698 hsa-miR-6127 hsa-miR-6129 hsa-miR-6130 hsa-miR-6133 hsa-miR-625-5p hsa-miR-642a-5p hsa-miR-665 hsa-miR-6748-3p hsa-miR-6758-5p hsa-miR-6780b-5p hsa-miR-6783-5p hsa-miR-6825-5p hsa-miR-6870-5p hsa-miR-6873-5p hsa-miR-6892-3p
hsa-miR-7-1-3p hsa-miR-7-2-3p hsa-miR-7106-5p hsa-miR-7111-5p hsa-miR-765 hsa-miR-766-3p
